Organism: Homo sapiens
Source: Gene Ontology annotations
Aspect: biological process
Evidence codes: IEA electronic annotation

Genes annotated directly (1):
- ANO3 (anoctamin 3): involved in, IEA

Further genes annotated to more specific terms (18):
SCN10A CXCL12 TRPV1 HTR2A TAC4 MMP24 NTRK1 ADORA1 PRDM12 SCN11A EPHB1 ANO1 GRIK2 SCRN3 SCN9A NTSR1 CARTPT TAC1

GO term: detection of temperature stimulus
The series of events in which a temperature stimulus (hot or cold) is received and converted into a molecular signal.
Identifier: GO:0016048
Synonyms: detection of temperature; detection of thermal stimulus
Parent terms: is a response to temperature stimulus; is a detection of external stimulus; is a detection of abiotic stimulus
Child terms with annotated genes: detection of temperature stimulus involved in sensory perception (18)
